AR-A014418
Homo sapiens, DSigDB

Evidence: PubChem bioassay activity

Targets (1):
- MITF (melanocyte inducing transcription factor)
